microRNA set: neuron projection morphogenesis (GO:0048812)
Species: Homo sapiens
Database: miEAA, GO Annotations indirect mature

microRNAs (712):
hsa-miR-582-3p, hsa-miR-122-5p, hsa-miR-215-5p, hsa-miR-365a-3p, hsa-miR-6847-3p, hsa-miR-3184-5p, hsa-miR-583, hsa-miR-424-5p, hsa-miR-3937, hsa-miR-3163, hsa-miR-5687, hsa-miR-519c-3p, hsa-miR-3944-5p, hsa-miR-548as-3p, hsa-miR-4744, hsa-miR-6507-5p, hsa-miR-7847-3p, hsa-miR-340-5p, hsa-miR-877-3p, hsa-miR-4738-3p, hsa-miR-590-3p, hsa-miR-29b-1-5p, hsa-miR-4803, hsa-miR-520d-3p, hsa-miR-4487,
hsa-miR-3180, hsa-miR-6779-5p, hsa-miR-29a-3p, hsa-miR-4328, hsa-miR-3606-3p, hsa-miR-758-5p, hsa-miR-4778-3p, hsa-miR-6857-5p, hsa-miR-4747-5p, hsa-miR-3191-3p, hsa-miR-6894-5p, hsa-miR-6752-5p, hsa-miR-4665-5p, hsa-miR-940, hsa-miR-873-5p, hsa-miR-137-3p, hsa-miR-939-3p, hsa-miR-3170, hsa-miR-329-3p, hsa-miR-939-5p, hsa-miR-520a-5p, hsa-miR-6829-3p, hsa-miR-6754-5p, hsa-miR-454-3p, hsa-miR-2278,
hsa-miR-130a-3p, hsa-miR-4724-5p, hsa-miR-4644, hsa-miR-197-5p, hsa-miR-15a-5p, hsa-miR-5088-5p, hsa-miR-23b-3p, hsa-miR-4639-5p, hsa-miR-4743-3p, hsa-miR-4633-3p, hsa-miR-5681b, hsa-miR-92a-3p, hsa-miR-4691-3p, hsa-miR-608, hsa-miR-4517, hsa-miR-629-3p, hsa-miR-3907, hsa-miR-500a-3p, hsa-miR-7515, hsa-miR-6834-5p, hsa-miR-520d-5p, hsa-miR-1255a, hsa-miR-206, hsa-miR-3125, hsa-miR-6736-3p,
hsa-miR-130b-3p, hsa-miR-489-3p, hsa-miR-128-3p, hsa-miR-650, hsa-miR-3913-3p, hsa-miR-373-3p, hsa-miR-548g-5p, hsa-miR-4675, hsa-miR-190a-3p, hsa-miR-6839-5p, hsa-miR-920, hsa-miR-1827, hsa-miR-4758-5p, hsa-miR-520e-3p, hsa-miR-493-5p, hsa-miR-3180-5p, hsa-miR-383-5p, hsa-miR-4716-3p, hsa-miR-548e-5p, hsa-miR-191-5p, hsa-miR-4753-3p, hsa-miR-5572, hsa-miR-96-5p, hsa-miR-520b-3p, hsa-miR-342-3p,
hsa-miR-3202, hsa-miR-6875-3p, hsa-miR-6731-5p, hsa-miR-222-3p, hsa-miR-581, hsa-miR-3612, hsa-miR-1291, hsa-miR-1249-5p, hsa-miR-4741, hsa-miR-576-3p, hsa-miR-4273, hsa-miR-34b-3p, hsa-miR-4666a-3p, hsa-miR-6890-3p, hsa-miR-365b-3p, hsa-miR-224-3p, hsa-miR-1587, hsa-miR-152-3p, hsa-miR-384, hsa-miR-140-3p, hsa-miR-302d-3p, hsa-miR-548aw, hsa-miR-6859-5p, hsa-miR-122b-3p, hsa-miR-6500-5p,
hsa-miR-372-5p, hsa-miR-24-3p, hsa-miR-4258, hsa-miR-625-5p, hsa-miR-6878-5p, hsa-miR-6506-5p, hsa-miR-497-5p, hsa-miR-4768-3p, hsa-miR-548ao-5p, hsa-miR-3187-3p, hsa-miR-4260, hsa-miR-6751-5p, hsa-miR-5583-3p, hsa-miR-410-5p, hsa-miR-1305, hsa-miR-1258, hsa-miR-192-5p, hsa-miR-18a-5p, hsa-miR-382-5p, hsa-miR-4756-3p, hsa-miR-524-5p, hsa-miR-887-3p, hsa-miR-4728-5p, hsa-miR-6769b-5p, hsa-miR-193b-5p,
hsa-miR-4652-3p, hsa-miR-4308, hsa-miR-1228-3p, hsa-miR-942-5p, hsa-miR-4485-5p, hsa-miR-1298-3p, hsa-miR-5787, hsa-miR-7106-5p, hsa-miR-6828-5p, hsa-miR-362-3p, hsa-miR-1-5p, hsa-miR-548aj-5p, hsa-miR-6745, hsa-miR-1538, hsa-miR-376a-5p, hsa-miR-99b-5p, hsa-miR-101-3p, hsa-miR-4433a-3p, hsa-miR-155-5p, hsa-miR-6879-5p, hsa-miR-1229-3p, hsa-miR-1229-5p, hsa-miR-4772-5p, hsa-miR-5688, hsa-miR-922,
hsa-miR-4738-5p, hsa-miR-185-5p, hsa-miR-4498, hsa-miR-7151-3p, hsa-miR-486-3p, hsa-miR-31-5p, hsa-miR-202-5p, hsa-miR-302c-5p, hsa-miR-4519, hsa-miR-6129, hsa-miR-301b-3p, hsa-miR-5579-5p, hsa-miR-1297, hsa-miR-1296-3p, hsa-miR-3158-3p, hsa-miR-1238-3p, hsa-miR-3161, hsa-miR-527, hsa-miR-4324, hsa-miR-548u, hsa-miR-4641, hsa-miR-153-3p, hsa-miR-1277-5p, hsa-miR-548t-3p, hsa-miR-4259,
hsa-miR-4282, hsa-miR-6889-3p, hsa-miR-4646-5p, hsa-miR-3165, hsa-miR-648, hsa-miR-6733-5p, hsa-miR-4708-3p, hsa-miR-31-3p, hsa-miR-21-3p, hsa-miR-6895-3p, hsa-miR-5692a, hsa-miR-6805-3p, hsa-miR-513c-3p, hsa-miR-6079, hsa-miR-7-2-3p, hsa-miR-599, hsa-miR-200a-3p, hsa-miR-3609, hsa-miR-98-5p, hsa-miR-6887-5p, hsa-miR-3173-5p, hsa-miR-200c-3p, hsa-miR-2467-5p, hsa-miR-4713-5p, hsa-miR-302e,
hsa-miR-1178-5p, hsa-miR-4789-5p, hsa-miR-25-5p, hsa-miR-6755-5p, hsa-miR-2110, hsa-miR-377-5p, hsa-miR-4671-3p, hsa-miR-132-3p, hsa-miR-487b-3p, hsa-miR-3175, hsa-miR-552-3p, hsa-miR-4263, hsa-let-7d-5p, hsa-miR-4302, hsa-miR-218-1-3p, hsa-miR-339-5p, hsa-miR-1-3p, hsa-miR-4483, hsa-miR-761, hsa-miR-6884-3p, hsa-miR-30a-5p, hsa-miR-4700-5p, hsa-miR-20a-5p, hsa-miR-338-3p, hsa-miR-6742-3p,
hsa-miR-423-5p, hsa-miR-30b-3p, hsa-miR-522-3p, hsa-miR-4472, hsa-miR-6752-3p, hsa-miR-3187-5p, hsa-miR-6860, hsa-miR-6763-5p, hsa-miR-6855-5p, hsa-miR-4745-5p, hsa-miR-3132, hsa-miR-106b-5p, hsa-miR-1909-3p, hsa-miR-148b-3p, hsa-miR-519a-3p, hsa-miR-4662a-5p, hsa-miR-3192-5p, hsa-miR-338-5p, hsa-miR-4317, hsa-miR-374a-3p, hsa-miR-133b, hsa-miR-4763-3p, hsa-miR-3685, hsa-miR-631, hsa-miR-6791-3p,
hsa-miR-8055, hsa-miR-582-5p, hsa-miR-612, hsa-miR-570-3p, hsa-miR-495-3p, hsa-miR-2054, hsa-miR-548at-3p, hsa-miR-148b-5p, hsa-miR-6807-5p, hsa-miR-3180-3p, hsa-miR-4651, hsa-miR-3666, hsa-miR-4779, hsa-miR-188-5p, hsa-miR-513a-3p, hsa-miR-4661-3p, hsa-miR-30c-5p, hsa-miR-6842-5p, hsa-miR-1252-5p, hsa-miR-3916, hsa-miR-218-5p, hsa-miR-7-1-3p, hsa-miR-6737-3p, hsa-miR-6829-5p, hsa-miR-7108-3p,
hsa-miR-2052, hsa-miR-602, hsa-miR-301a-3p, hsa-miR-603, hsa-miR-766-5p, hsa-miR-4745-3p, hsa-miR-6800-5p, hsa-miR-181b-5p, hsa-miR-1207-3p, hsa-miR-5011-5p, hsa-miR-4256, hsa-miR-1321, hsa-miR-1343-5p, hsa-miR-4284, hsa-miR-194-3p, hsa-miR-548t-5p, hsa-miR-6744-5p, hsa-miR-6785-5p, hsa-miR-8087, hsa-miR-498-5p, hsa-miR-7161-5p, hsa-miR-1468-3p, hsa-miR-154-5p, hsa-miR-6871-3p, hsa-miR-3650,
hsa-miR-100-3p, hsa-miR-6726-5p, hsa-miR-526b-5p, hsa-miR-106a-3p, hsa-miR-5008-3p, hsa-miR-142-3p, hsa-miR-4537, hsa-miR-3160-5p, hsa-miR-3065-5p, hsa-miR-4684-5p, hsa-miR-7110-5p, hsa-miR-361-5p, hsa-miR-1237-5p, hsa-miR-1178-3p, hsa-miR-4446-3p, hsa-miR-5701, hsa-miR-6880-5p, hsa-miR-4632-5p, hsa-miR-100-5p, hsa-miR-3153, hsa-miR-320a-3p, hsa-miR-4492, hsa-miR-6809-5p, hsa-miR-18b-5p, hsa-miR-5691,
hsa-miR-4656, hsa-miR-495-5p, hsa-miR-4444, hsa-miR-6780a-5p, hsa-miR-30d-5p, hsa-miR-1915-3p, hsa-miR-7155-5p, hsa-miR-1227-5p, hsa-miR-6510-5p, hsa-miR-3196, hsa-miR-4770, hsa-miR-520a-3p, hsa-miR-6088, hsa-miR-193b-3p, hsa-miR-3133, hsa-miR-3941, hsa-miR-204-5p, hsa-miR-22-3p, hsa-miR-4726-3p, hsa-miR-6810-5p, hsa-miR-302c-3p, hsa-miR-4761-3p, hsa-miR-4750-3p, hsa-miR-23a-5p, hsa-miR-302a-3p,
hsa-miR-153-5p, hsa-miR-297, hsa-miR-3179, hsa-miR-103a-3p, hsa-miR-567, hsa-miR-3194-3p, hsa-miR-32-5p, hsa-miR-3150a-3p, hsa-miR-548ah-5p, hsa-miR-6734-5p, hsa-miR-4452, hsa-miR-765, hsa-miR-3662, hsa-miR-219b-3p, hsa-miR-1304-3p, hsa-miR-6787-5p, hsa-miR-324-3p, hsa-miR-26b-5p, hsa-miR-326, hsa-miR-4705, hsa-miR-4441, hsa-miR-2276-3p, hsa-miR-1250-3p, hsa-miR-655-5p, hsa-miR-5580-3p,
hsa-miR-6719-3p, hsa-miR-21-5p, hsa-miR-3928-3p, hsa-miR-34c-3p, hsa-miR-2116-5p, hsa-miR-6808-5p, hsa-miR-4497, hsa-miR-619-5p, hsa-miR-519b-3p, hsa-miR-8085, hsa-miR-7157-3p, hsa-miR-374a-5p, hsa-miR-4660, hsa-miR-125a-3p, hsa-miR-93-5p, hsa-miR-1343-3p, hsa-miR-5186, hsa-miR-22-5p, hsa-miR-378j, hsa-let-7a-5p, hsa-miR-221-3p, hsa-miR-6780a-3p, hsa-miR-6838-5p, hsa-miR-5196-5p, hsa-miR-4732-3p,
hsa-miR-4488, hsa-miR-6722-3p, hsa-miR-8069, hsa-miR-5697, hsa-miR-216a-5p, hsa-miR-323b-5p, hsa-miR-5047, hsa-miR-1226-5p, hsa-miR-3150b-3p, hsa-miR-148a-3p, hsa-miR-371a-5p, hsa-miR-4772-3p, hsa-miR-5087, hsa-miR-7154-3p, hsa-miR-660-3p, hsa-miR-34a-5p, hsa-miR-6809-3p, hsa-miR-4429, hsa-miR-6077, hsa-miR-6511a-5p, hsa-miR-6764-5p, hsa-miR-519d-3p, hsa-miR-1247-3p, hsa-miR-3144-5p, hsa-miR-5197-3p,
hsa-miR-3646, hsa-miR-2113, hsa-miR-204-3p, hsa-miR-615-3p, hsa-miR-214-3p, hsa-miR-4706, hsa-miR-4481, hsa-miR-1306-5p, hsa-miR-593-3p, hsa-miR-373-5p, hsa-miR-99a-5p, hsa-miR-627-3p, hsa-miR-525-5p, hsa-miR-6875-5p, hsa-miR-363-5p, hsa-miR-6787-3p, hsa-miR-542-3p, hsa-miR-4501, hsa-miR-665, hsa-miR-372-3p, hsa-miR-143-3p, hsa-miR-544a, hsa-miR-4428, hsa-miR-4465, hsa-miR-711,
hsa-miR-6818-3p, hsa-miR-6837-3p, hsa-miR-3924, hsa-miR-520f-3p, hsa-miR-302b-3p, hsa-miR-450b-5p, hsa-miR-10a-5p, hsa-miR-1207-5p, hsa-miR-124-3p, hsa-miR-4650-5p, hsa-miR-1908-5p, hsa-miR-8071, hsa-miR-4695-3p, hsa-miR-4476, hsa-let-7c-5p, hsa-miR-663a, hsa-miR-586, hsa-miR-6891-5p, hsa-miR-335-3p, hsa-miR-4775, hsa-miR-548ay-3p, hsa-miR-505-3p, hsa-miR-19b-3p, hsa-miR-520c-3p, hsa-miR-92b-3p,
hsa-miR-195-5p, hsa-miR-6883-5p, hsa-miR-3692-3p, hsa-miR-6739-3p, hsa-miR-1324, hsa-miR-4692, hsa-miR-1281, hsa-miR-125a-5p, hsa-miR-377-3p, hsa-miR-4524b-3p, hsa-miR-4510, hsa-miR-6825-5p, hsa-miR-3185, hsa-miR-4533, hsa-miR-6739-5p, hsa-miR-6893-5p, hsa-miR-4447, hsa-miR-5001-5p, hsa-miR-762, hsa-miR-4455, hsa-miR-4697-5p, hsa-miR-6804-5p, hsa-miR-548ap-3p, hsa-miR-6771-3p, hsa-miR-578,
hsa-miR-378g, hsa-miR-6867-5p, hsa-miR-4525, hsa-miR-6133, hsa-miR-658, hsa-miR-4756-5p, hsa-miR-17-5p, hsa-miR-548c-3p, hsa-miR-20b-5p, hsa-miR-6512-3p, hsa-miR-744-5p, hsa-miR-29c-3p, hsa-miR-7156-5p, hsa-miR-3124-3p, hsa-miR-1287-5p, hsa-miR-518a-5p, hsa-miR-6720-5p, hsa-miR-6130, hsa-miR-4690-3p, hsa-miR-19a-3p, hsa-miR-4530, hsa-miR-3190-3p, hsa-miR-30c-1-3p, hsa-miR-548az-5p, hsa-miR-3675-3p,
hsa-miR-26a-5p, hsa-miR-670-3p, hsa-miR-223-3p, hsa-miR-5571-5p, hsa-miR-4505, hsa-miR-4799-5p, hsa-miR-548b-3p, hsa-miR-29b-3p, hsa-miR-1257, hsa-miR-4257, hsa-miR-1275, hsa-miR-671-5p, hsa-miR-576-5p, hsa-miR-3689b-3p, hsa-miR-3620-5p, hsa-miR-548aa, hsa-miR-760, hsa-miR-6783-5p, hsa-miR-6769a-5p, hsa-miR-223-5p, hsa-miR-6836-5p, hsa-miR-6867-3p, hsa-miR-616-5p, hsa-miR-18a-3p, hsa-miR-4275,
hsa-miR-6721-5p, hsa-miR-149-3p, hsa-miR-328-5p, hsa-miR-141-3p, hsa-miR-6756-5p, hsa-miR-3691-3p, hsa-miR-544b, hsa-miR-92a-1-5p, hsa-miR-4295, hsa-miR-6840-3p, hsa-miR-371b-5p, hsa-miR-6766-5p, hsa-miR-16-5p, hsa-miR-6783-3p, hsa-miR-4667-5p, hsa-miR-4749-5p, hsa-miR-571, hsa-miR-425-5p, hsa-miR-1293, hsa-miR-6871-5p, hsa-miR-637, hsa-miR-1273h-5p, hsa-miR-3613-3p, hsa-miR-8089, hsa-miR-30c-2-3p,
hsa-miR-182-5p, hsa-miR-6799-5p, hsa-miR-1251-3p, hsa-miR-3942-3p, hsa-miR-20a-3p, hsa-miR-6740-5p, hsa-miR-106a-5p, hsa-miR-6732-5p, hsa-miR-205-5p, hsa-miR-6775-3p, hsa-miR-1184, hsa-miR-9500, hsa-miR-4270, hsa-miR-335-5p, hsa-miR-4306, hsa-miR-3689a-3p, hsa-miR-3661, hsa-miR-181a-5p, hsa-miR-7-5p, hsa-miR-6794-5p, hsa-miR-5685, hsa-miR-1910-3p, hsa-miR-6852-5p, hsa-miR-4445-5p, hsa-miR-6797-5p,
hsa-miR-186-5p, hsa-miR-3166, hsa-miR-4695-5p, hsa-miR-6760-5p, hsa-miR-3194-5p, hsa-miR-6788-5p, hsa-miR-4436b-3p, hsa-miR-4739, hsa-miR-129-5p, hsa-miR-6847-5p, hsa-miR-6803-5p, hsa-miR-1255b-5p, hsa-miR-7109-5p, hsa-miR-551b-5p, hsa-miR-5682, hsa-miR-4652-5p, hsa-miR-4645-3p, hsa-miR-8077, hsa-miR-210-3p, hsa-miR-6779-3p, hsa-miR-2467-3p, hsa-miR-526b-3p, hsa-miR-15b-5p, hsa-miR-8485, hsa-miR-4708-5p,
hsa-miR-5010-5p, hsa-miR-613, hsa-miR-4780, hsa-miR-1263, hsa-miR-6849-3p, hsa-miR-4300, hsa-miR-653-3p, hsa-miR-302f, hsa-miR-1285-3p, hsa-miR-574-5p, hsa-miR-6858-3p, hsa-miR-296-3p, hsa-miR-548x-5p, hsa-miR-5591-5p, hsa-miR-6876-5p, hsa-miR-8065, hsa-miR-95-5p, hsa-miR-511-3p, hsa-miR-6748-5p, hsa-miR-450a-2-3p, hsa-miR-4784, hsa-miR-183-3p, hsa-miR-3619-5p, hsa-miR-1972, hsa-miR-23b-5p,
hsa-miR-4740-3p, hsa-miR-15b-3p, hsa-miR-330-5p, hsa-miR-3919, hsa-miR-6795-5p, hsa-miR-6885-5p, hsa-miR-2115-5p, hsa-miR-5189-5p, hsa-miR-4291, hsa-miR-3678-3p, hsa-miR-5690, hsa-miR-6799-3p, hsa-miR-4514, hsa-miR-4694-3p, hsa-miR-1238-5p, hsa-miR-9-5p, hsa-miR-107, hsa-miR-6735-5p, hsa-miR-4796-3p, hsa-miR-3689c, hsa-miR-3529-3p, hsa-miR-7843-5p, hsa-miR-6816-5p, hsa-miR-421, hsa-miR-1200,
hsa-miR-337-3p, hsa-miR-4677-5p, hsa-let-7b-5p, hsa-miR-1301-3p, hsa-miR-93-3p, hsa-miR-448, hsa-miR-6132, hsa-miR-494-5p, hsa-miR-548f-5p, hsa-miR-6127, hsa-miR-548ax, hsa-miR-4314
